# GO0042135 neurotransmitter catabolic process

Organism: Mus musculus
Source: miEAA, miRWalk GO mature

microRNAs (1):
- mmu-miR-30e-5p
